Organism: Schizosaccharomyces pombe
Source: PomBase single-locus phenotype annotations

Genes whose perturbation gives this phenotype (1):
- bdf2 (bromodomain-containing protein): bdf2delta (deletion, reporter gene assay) PMID:24013502

Phenotype: heterochromatin assembly beyond boundary element IRC3L
A cellular process phenotype observed in the vegetative growth phase of the life cycle in which heterochromatin is assembled over a larger region near the centromere than normal, such that it extends beyond the IRC3L boundary element.
Identifier: FYPO:0003046
Synonyms: heterochromatin assembly beyond boundary element IRC3L during vegetative growth; heterochromatin formation beyond boundary element IRC3L
Parent terms: is a increased spatial extent of centromeric heterochromatin assembly
